Organism: Homo sapiens
Source: Enrichr library Rummagene transcription factors
Set type: gene sets mined from supplementary tables of open-access papers
Resource: https://rummagene.com/

Genes (325):
ZNF521, EXD2, DNAH6, MAP3K7, SLC5A11, CHN1, RNF32, GGCX, LOXHD1, TPD52L2, LYZL1, DIP2C, MED16, ATP8B4, CDC27, DNAH10, MDH1B, PAX3, PARM1, MCTP1, SH3BGR, PDE4D, FLT3, NBEA, C8A,
BCAR3, PNPLA7, ERMARD, PATE2, RUNX1, CPA3, PML, IL1RN, SULF1, KIF5C, HTT, LRRTM4, EDEM3, ZNF444, LYZL2, AKAP12, DNAH17, DLG5, CCR3, ITGB3, HAVCR1, WDR27, CDH19, HSD11B1, TSGA10IP,
HECW1, HDAC9, SAMD9L, IGSF10, CAPN5, SPTBN1, FANCI, DGKB, ACLY, ANKS1A, TTN, AMER2, CCDC15, BCAS3, CSMD1, NAALADL2, PABPC4L, PDS5A, LARP1, FOXL1, XYLT1, EML6, FRAS1, UNC80, SLC12A2,
RYR2, PLEC, DNAH11, ARFGEF3, NR2E3, APC, HELLS, MAD1L1, PSMD1, COL12A1, VPS36, ZEB2, MYO16, ZPLD1, ANK2, CWC25, OSBPL2, FMO3, ADAM12, PSCA, NUMBL, GLI3, NAALAD2, SLC13A3, WDFY4,
SEC23IP, SMC5, BCKDHA, CAPN11, KCNK2, ARHGAP28, TMEM132D, PODXL, PLCL2, FRZB, LYN, CACNA1B, GAP43, COQ4, SYNJ2, GIGYF1, PDE1A, ZBBX, APOE, AKR1C1, TBXA2R, CPEB1, CELSR1, IL7, ABI3BP,
AMPH, UTRN, RTF2, EFNB2, GRM5, CACNA1I, TEX9, HTRA3, MCF2L, DAPK1, LCP2, ROS1, DDIAS, CCDC7, ADAMTS15, TNFRSF19, GFM2, CACNA1H, CEP170, KCNQ5, TUT7, AKR1C4, CRYBG2, CHODL, MAP7,
GALR1, TAF2, PABPC3, LATS1, SMPD3, VPS45, TRAF3, SLC25A48, TMEM63C, FAM110B, HSPA12B, CFAP46, YTHDC2, UPK1B, RNF213, TBXT, AGBL3, CLNK, HEATR4, RGS8, TSGA10, RAB11FIP2, MYCBPAP, DMBT1, TPCN2,
XIRP2, HYDIN, RELN, CHRNA2, ACAN, ST6GALNAC6, STK33, RGL1, PLXDC2, WDFY3, ANKRD34C, MASP2, WNK2, MAP4K3, GLB1L3, ETV4, DNM1, DYSF, ASPM, ATP6V1B1, TM9SF3, TMEM67, ERG, MYH10, BUB1B-PAK6,
CWF19L1, GREB1, SYNE1, CEACAM16, SCRIB, CFAP57, RGS18, PDE8A, WDR35, CD163, CACNA1E, SEC16B, CCNB1, FN1, KIF6, CDX2, PCARE, PKN3, BLOC1S6, DPEP3, ELMOD2, LHX5, PIEZO2, PCDHGA1, AMFR,
CRYGS, MIPOL1, GABRB3, WARS1, CAPN10, DRC1, OR4K2, BRAT1, NALCN, RAB6B, PDE1C, SLC15A2, NUSAP1, AXIN1, PABPC1, EDRF1, DPP6, NGEF, PALMD, TSHZ3, NID1, KDM2B, GLI2, PLEKHH1, BCL9L,
AKR1C3, DRGX, ABLIM1, MRO, CACNA2D3, UBR5, RAB29, NCOR1, ZFP36L1, MLH1, TLL1, BPIFB6, UMODL1, SCYL2, SFI1, F13B, DIRAS2, AK9, RASGRP3, POU4F1, PAK6, ANKRD44, OR8B12, TBC1D9, TRIM29,
HIRA, IGSF11, MCM2, PWWP2B, INTS7, WNT7A, NWD1, DOCK5, DMXL2, AGBL1, LTBP2, PPP2R5C, ELK3, DNAH1, MAP4, APBA2, AKR1C2, CASP3, TP53, ANKMY1, SUV39H2, ZNF880, MMP16, ADGRB1, CFAP65,
DNAJC6, COL27A1, ACACB, COL16A1, ADAM19, ITGA8, SELP, TRIM55, CACNA1C, CTNND2, PIK3R6, SNED1, MTMR14, EFCAB7, SDK1, MS4A8, CAPN2, TBC1D10A, LRP1, MYBPC1, DMGDH, VIT, GUCY1B1, ARMC3, SZT2

Set: PMC7181746-41467 2020 15886 MOESM8 ESM.xlsx-Patient 9 CCF-Affected Genes PITX1
Study: PMC7181746
